# Cell Projection Organization (GO:0030030)

Organism: Homo sapiens
Source: Enrichr library GO Biological Process 2026
Set type: genes annotated to a Gene Ontology biological process
Resource: http://www.geneontology.org/

Genes (20):
- ATP1B2 (ATPase Na+/K+ transporting subunit beta 2)
- CAPG (capping actin protein, gelsolin like)
- CYFIP2 (cytoplasmic FMR1 interacting protein 2)
- GSN (gelsolin)
- ITGB1 (integrin subunit beta 1)
- KIF17 (kinesin family member 17)
- MTSS2 (MTSS I-BAR domain containing 2)
- NCKAP1 (NCK associated protein 1)
- NCKAP1L (NCK associated protein 1 like)
- NEFH (neurofilament heavy chain)
- NPHP1 (nephrocystin 1)
- P2RY12 (purinergic receptor P2Y12)
- PARVB (parvin beta)
- PARVG (parvin gamma)
- PDGFA (platelet derived growth factor subunit A)
- PLEK (pleckstrin)
- QRICH2 (glutamine rich 2)
- RAC1 (Rac family small GTPase 1)
- RAC3 (Rac family small GTPase 3)
- SCIN (scinderin)
